microRNA set: mesoderm development (GO:0007498)
Species: Homo sapiens
Database: miEAA, GO Annotations indirect mature

microRNAs (371):
hsa-let-7a-5p, hsa-let-7b-5p, hsa-let-7c-5p, hsa-let-7d-5p, hsa-let-7e-5p, hsa-let-7f-5p, hsa-let-7g-5p, hsa-let-7i-5p, hsa-miR-1-3p, hsa-miR-1-5p, hsa-miR-101-3p, hsa-miR-101-5p, hsa-miR-106a-5p, hsa-miR-106b-5p, hsa-miR-107, hsa-miR-10a-5p, hsa-miR-10b-5p, hsa-miR-1180-3p, hsa-miR-1200, hsa-miR-1225-3p, hsa-miR-1228-3p, hsa-miR-1233-3p, hsa-miR-124-3p, hsa-miR-1247-3p, hsa-miR-1252-3p,
hsa-miR-1253, hsa-miR-125a-3p, hsa-miR-125a-5p, hsa-miR-125b-5p, hsa-miR-126-3p, hsa-miR-126-5p, hsa-miR-1267, hsa-miR-1273h-5p, hsa-miR-1277-5p, hsa-miR-1281, hsa-miR-1285-3p, hsa-miR-1289, hsa-miR-129-5p, hsa-miR-1290, hsa-miR-1292-3p, hsa-miR-1293, hsa-miR-1304-3p, hsa-miR-133a-3p, hsa-miR-134-5p, hsa-miR-1343-3p, hsa-miR-135a-5p, hsa-miR-140-5p, hsa-miR-141-5p, hsa-miR-142-5p, hsa-miR-143-3p,
hsa-miR-145-5p, hsa-miR-147a, hsa-miR-149-3p, hsa-miR-150-5p, hsa-miR-153-3p, hsa-miR-155-5p, hsa-miR-15a-5p, hsa-miR-15b-5p, hsa-miR-16-1-3p, hsa-miR-16-5p, hsa-miR-17-5p, hsa-miR-181a-5p, hsa-miR-181d-3p, hsa-miR-185-5p, hsa-miR-186-5p, hsa-miR-18a-3p, hsa-miR-1913, hsa-miR-193a-3p, hsa-miR-193b-3p, hsa-miR-195-5p, hsa-miR-196a-3p, hsa-miR-1976, hsa-miR-198, hsa-miR-199a-3p, hsa-miR-199a-5p,
hsa-miR-19a-3p, hsa-miR-19b-3p, hsa-miR-200b-3p, hsa-miR-200c-3p, hsa-miR-202-3p, hsa-miR-203a-3p, hsa-miR-204-5p, hsa-miR-205-3p, hsa-miR-205-5p, hsa-miR-206, hsa-miR-20a-5p, hsa-miR-20b-5p, hsa-miR-21-5p, hsa-miR-210-3p, hsa-miR-2114-3p, hsa-miR-216a-5p, hsa-miR-219a-5p, hsa-miR-221-5p, hsa-miR-222-3p, hsa-miR-23a-5p, hsa-miR-23b-5p, hsa-miR-24-3p, hsa-miR-26b-5p, hsa-miR-296-5p, hsa-miR-297,
hsa-miR-299-3p, hsa-miR-29a-3p, hsa-miR-29b-3p, hsa-miR-29c-3p, hsa-miR-302a-3p, hsa-miR-302b-3p, hsa-miR-302c-3p, hsa-miR-302d-3p, hsa-miR-302e, hsa-miR-3074-5p, hsa-miR-30b-3p, hsa-miR-30c-1-3p, hsa-miR-30c-2-3p, hsa-miR-3126-5p, hsa-miR-3127-3p, hsa-miR-3135a, hsa-miR-3163, hsa-miR-3167, hsa-miR-3187-5p, hsa-miR-3190-5p, hsa-miR-3198, hsa-miR-320a-3p, hsa-miR-324-3p, hsa-miR-329-3p, hsa-miR-330-3p,
hsa-miR-335-5p, hsa-miR-339-5p, hsa-miR-342-3p, hsa-miR-346, hsa-miR-34a-5p, hsa-miR-34b-3p, hsa-miR-3609, hsa-miR-361-5p, hsa-miR-362-3p, hsa-miR-3620-3p, hsa-miR-363-5p, hsa-miR-3646, hsa-miR-3662, hsa-miR-3664-5p, hsa-miR-367-5p, hsa-miR-3684, hsa-miR-3689a-3p, hsa-miR-3689b-3p, hsa-miR-3689c, hsa-miR-369-3p, hsa-miR-371a-5p, hsa-miR-371b-3p, hsa-miR-371b-5p, hsa-miR-372-3p, hsa-miR-372-5p,
hsa-miR-373-3p, hsa-miR-373-5p, hsa-miR-374a-5p, hsa-miR-374b-3p, hsa-miR-374b-5p, hsa-miR-375-3p, hsa-miR-378a-3p, hsa-miR-383-3p, hsa-miR-383-5p, hsa-miR-3912-5p, hsa-miR-3924, hsa-miR-3926, hsa-miR-3929, hsa-miR-3934-3p, hsa-miR-3941, hsa-miR-410-3p, hsa-miR-423-3p, hsa-miR-423-5p, hsa-miR-424-5p, hsa-miR-425-5p, hsa-miR-4252, hsa-miR-4263, hsa-miR-4266, hsa-miR-4269, hsa-miR-4279,
hsa-miR-4282, hsa-miR-4284, hsa-miR-429, hsa-miR-4294, hsa-miR-4309, hsa-miR-4313, hsa-miR-4324, hsa-miR-4421, hsa-miR-4433a-3p, hsa-miR-4436a, hsa-miR-4445-5p, hsa-miR-4458, hsa-miR-4463, hsa-miR-4478, hsa-miR-4483, hsa-miR-4485-5p, hsa-miR-4497, hsa-miR-4500, hsa-miR-451b, hsa-miR-452-3p, hsa-miR-4524a-5p, hsa-miR-4524b-5p, hsa-miR-4534, hsa-miR-4639-3p, hsa-miR-4654,
hsa-miR-466, hsa-miR-4667-3p, hsa-miR-4671-5p, hsa-miR-4672, hsa-miR-4693-5p, hsa-miR-4695-5p, hsa-miR-4708-5p, hsa-miR-4716-3p, hsa-miR-4719, hsa-miR-4722-3p, hsa-miR-4728-5p, hsa-miR-4735-5p, hsa-miR-4738-5p, hsa-miR-4760-3p, hsa-miR-4769-5p, hsa-miR-4770, hsa-miR-4772-3p, hsa-miR-4779, hsa-miR-4789-5p, hsa-miR-4793-3p, hsa-miR-4796-3p, hsa-miR-4797-5p, hsa-miR-484, hsa-miR-485-5p, hsa-miR-495-3p,
hsa-miR-497-5p, hsa-miR-498-5p, hsa-miR-5000-3p, hsa-miR-5000-5p, hsa-miR-5004-3p, hsa-miR-5009-3p, hsa-miR-503-5p, hsa-miR-504-5p, hsa-miR-505-5p, hsa-miR-508-5p, hsa-miR-5089-5p, hsa-miR-5189-5p, hsa-miR-5193, hsa-miR-519a-3p, hsa-miR-519b-3p, hsa-miR-519c-3p, hsa-miR-519d-3p, hsa-miR-520a-3p, hsa-miR-520b-3p, hsa-miR-520c-3p, hsa-miR-520d-3p, hsa-miR-520e-3p, hsa-miR-520g-3p, hsa-miR-520h, hsa-miR-526b-3p,
hsa-miR-544b, hsa-miR-548ae-3p, hsa-miR-548ah-3p, hsa-miR-548ah-5p, hsa-miR-548aj-3p, hsa-miR-548am-3p, hsa-miR-548aq-3p, hsa-miR-548as-3p, hsa-miR-548j-3p, hsa-miR-548s, hsa-miR-548x-3p, hsa-miR-5582-3p, hsa-miR-5586-3p, hsa-miR-5586-5p, hsa-miR-5590-3p, hsa-miR-562, hsa-miR-567, hsa-miR-568, hsa-miR-5682, hsa-miR-5688, hsa-miR-5692a, hsa-miR-5692b, hsa-miR-5692c, hsa-miR-5694, hsa-miR-5699-3p,
hsa-miR-576-5p, hsa-miR-598-5p, hsa-miR-603, hsa-miR-605-5p, hsa-miR-6088, hsa-miR-612, hsa-miR-615-3p, hsa-miR-616-5p, hsa-miR-646, hsa-miR-6499-5p, hsa-miR-651-5p, hsa-miR-6512-3p, hsa-miR-6514-5p, hsa-miR-660-3p, hsa-miR-661, hsa-miR-665, hsa-miR-670-5p, hsa-miR-6720-5p, hsa-miR-6727-3p, hsa-miR-6742-3p, hsa-miR-6745, hsa-miR-6746-3p, hsa-miR-6747-3p, hsa-miR-6748-3p, hsa-miR-6748-5p,
hsa-miR-6752-3p, hsa-miR-6755-3p, hsa-miR-6756-3p, hsa-miR-6756-5p, hsa-miR-6759-5p, hsa-miR-6766-5p, hsa-miR-6769a-5p, hsa-miR-6769b-5p, hsa-miR-6773-3p, hsa-miR-6778-3p, hsa-miR-6779-5p, hsa-miR-6780a-5p, hsa-miR-6783-3p, hsa-miR-6785-5p, hsa-miR-6786-5p, hsa-miR-6788-5p, hsa-miR-6791-3p, hsa-miR-6793-5p, hsa-miR-6794-3p, hsa-miR-6794-5p, hsa-miR-6799-5p, hsa-miR-6807-5p, hsa-miR-6823-3p, hsa-miR-6829-3p, hsa-miR-6834-3p,
hsa-miR-6838-5p, hsa-miR-6840-3p, hsa-miR-6849-3p, hsa-miR-6852-5p, hsa-miR-6860, hsa-miR-6868-5p, hsa-miR-6869-5p, hsa-miR-6870-3p, hsa-miR-6871-3p, hsa-miR-6873-5p, hsa-miR-6875-5p, hsa-miR-6879-3p, hsa-miR-6883-5p, hsa-miR-6884-5p, hsa-miR-6890-3p, hsa-miR-6894-5p, hsa-miR-7-1-3p, hsa-miR-7-2-3p, hsa-miR-7106-5p, hsa-miR-7152-5p, hsa-miR-7160-5p, hsa-miR-7162-3p, hsa-miR-718, hsa-miR-744-5p, hsa-miR-759,
hsa-miR-766-3p, hsa-miR-7703, hsa-miR-7850-5p, hsa-miR-7977, hsa-miR-8055, hsa-miR-8057, hsa-miR-8073, hsa-miR-8082, hsa-miR-8485, hsa-miR-873-3p, hsa-miR-876-5p, hsa-miR-885-3p, hsa-miR-887-5p, hsa-miR-890, hsa-miR-9-5p, hsa-miR-92a-3p, hsa-miR-93-5p, hsa-miR-939-3p, hsa-miR-942-3p, hsa-miR-95-5p, hsa-miR-98-5p
